# Cullin homology

Organism: Homo sapiens
Source: Harmonizome dataset InterPro Predicted Protein Domain Annotations
Set type: protein domain
Association: protein-protein domain associations by sequence similarity to domain signatures
Measurement: association by computational motif search

Genes (9):
CUL9 CUL5 CUL4B ANAPC2 CUL3 CUL1 CUL4A CUL2 CUL7

Link: https://www.ebi.ac.uk/interpro/entry/IPR016158
